GO term: adenine metabolic process
Species: Schizosaccharomyces pombe
Database: Gene Ontology annotations
Description: The chemical reactions and pathways involving adenine, 6-aminopurine, one of the five main bases found in nucleic acids and a component of numerous important derivatives of its corresponding ribonucleoside, adenosine.
Identifier: GO:0046083
Synonyms: adenine metabolism
Parent terms: is a purine nucleobase metabolic process
Child terms with annotated genes: adenine catabolic process (2); adenine biosynthetic process (4)
Aspect: biological process
Evidence codes: IMP mutant phenotype

Genes annotated directly (1):
- ade4 (amidophosphoribosyltransferase Ade4): involved in, IMP PMID:8082193

Further genes annotated to more specific terms (6):
ade1, ade5, ade7, apt1, dea2, SPOM_SPBC1683.02
